Organism: Homo sapiens
Source: Enrichr library GO Biological Process 2026
Set type: genes annotated to a Gene Ontology biological process
Resource: http://www.geneontology.org/

Genes (57):
ARID3C, AXL, BATF3, BMP4, CASP8, CD4, CDC42, CFLAR, CSF1, CSF1R, CSF2, CSF3, FLT3, FLT3LG, GAS6, GATA3, HLA-DRB1, IFI16, IFNG, IKZF1, IL15, IL1A, IL1B, IL1R2, IL1RAP,
IL20, IL20RA, IL20RB, IL2RG, IL31RA, IL33, IL33R, IL34, IL4, IRF8, LIF, LILRB1, LY6D, LYN, MMP9, MT1G, MYH9, NPM1, PARP1, PDE1B, PDE2A, PIR, PPARG, RELB, RXRA,
SIRT1, SOCS1, THOC5, TREM2, TRPM2, UCP2, VEGFA

Gene list: Mononuclear Cell Differentiation (GO:1903131)
